# L-pipecolate oxidase activity

Organism: Schizosaccharomyces pombe
Source: Gene Ontology annotations
Aspect: molecular function
Evidence codes: IBA biological aspect of ancestor; IDA direct assay; IEA electronic annotation

Catalysis of the reaction: L-pipecolate + O2 = 2,3,4,5-tetrahydropyridine-2-carboxylate + H2O2 + H+. Delta1-piperideine-6-carboxylate is also known as 2,3,4,5-tetrahydropyridine-2-carboxylate.

Genes annotated directly (1):
- fap1 (L-pipecolate oxidase): enables, IDA PMID:16233628; IEA; IBA

Identifier: GO:0050031
Parent terms: is a oxidoreductase activity, acting on the CH-NH group of donors, oxygen as acceptor
